ZBTB37 (Homo sapiens): relations recorded in MSigDB transcription factor motif sets

ZBTB37 has its expression controlled by ATF2; ATF3; CREB1; DBP; DDIT3; FOXA1; FOXA2; FOXD1; FOXD3; FOXF2; FOXI1; FOXJ1; FOXJ2; FOXN1; FOXO4; FOXQ1; HIF1A; IRF1; JUN; MAZ; MEF2A; NFE2; NFE2L1; NKX2-1; OR5I1.
ZBTB37 has its expression controlled by PAX4; PITX2; POU3F1; SP1; SRY; STAT4; STAT6; TCF3; ZEB1.